Organism: Homo sapiens
Source: Harmonizome dataset GeneRIF Biological Term Annotations
Set type: biological term
Association: gene-biological term associations from literature-supported statements describing functions of genes
Measurement: association by literature curation

Genes (179):
ABCB1, ABCG2, ADAMTS4, ADM, AGT, AHR, AKT1S1, APEX1, APP, AR, ATF1, ATP2A2, BAG6, BCAP31, BIK, BRAF, CASP8, CAV1, CBS, CCL3, CCL4, CCND1, CCR8, CD1A, CD34,
CD4, CDH1, CDH2, CDK5R1, CHRNA6, CNKSR1, CNR1, CRH, CSF3, CSN2, CSPG4, CTNNB1, CXCL16, CYP2C9, CYP46A1, EBF1, EGFR, EPO, ERCC2, ESR1, ESR2, F2RL1, F8, FOSL1, FOXO1,
GATA2, GNB1, GNG2, HGF, HIF1A, HNF4A, HRC, HRH4, HSPA1A, HSPA9, ICAM1, ID1, IFNAR1, IGF1, IGFBP2, IL6R, IL9, INSR, IRF8, ITGB1, ITGB2, ITK, JAK2, KLF4, KLK3,
LEF1, LEP, LEPR, LHCGR, LIG4, LOXL1, MAPK1, MAPK14, MAPK3, MAPK8, MAPK9, MET, MIR126, MIR378A, MMP13, MMP14, MTOR, MUC1, MYC, NANOG, NCR3, NEWENTRY, NFATC2, NFE2L2, NFKB1,
NGF, NGFR, NODAL, NOS2, NOTCH1, NOTCH3, NOTCH4, NR1H3, NR1I2, NR1I3, NR3C1, NSD1, NTF3, NTRK1, OGG1, OTX2, PARG, PAX6, PDK2, PGR, PIAS4, PIK3CG, PML, POSTN, PRKACA,
PRKAR1A, PRKD1, PRL, PTGIR, PTGS2, PTK2, RAP1B, RAPGEF3, RARRES2, RECQL5, RELA, RELB, RET, RND3, S100A12, S100A6, SAMHD1, SELP, SERPINF1, SETD7, SHH, SIRT4, SLC6A4, SMAD3, SMAD4,
SNCA, SNRPE, SOCS2, SOX2, SP1, SQSTM1, SRC, STAT3, STAT5A, STAT5B, STAT6, TAL1, TARBP2, TERT, TFRC, TGFA, TLR4, TNF, TNFRSF21, TNFSF11, TOB2, TP53, TPM1, TRDN, UGT1A1,
UGT1A9, XRCC1, XRCC3, XRCC4

Gene list: cross
